Organism: Mus musculus
Source: Enrichr library MGI Mammalian Phenotype Level 4 2024
Set type: genes associated with a phenotype
Resource: http://www.informatics.jax.org/

Genes (23):
- Cant1 (calcium activated nucleotidase 1)
- Ccpg1 (cell cycle progression 1)
- Cenpe (centromere protein E)
- Chaf1b (chromatin assembly factor 1, subunit B)
- Dennd6b (DENN domain containing 6B)
- Gins2 (GINS complex subunit 2)
- Mipol1 (mirror-image polydactyly 1)
- Ndufs1 (NADH:ubiquinone oxidoreductase core subunit S1)
- Neto2 (neuropilin (NRP) and tolloid (TLL)-like 2)
- Oma1 (OMA1 zinc metallopeptidase)
- Pax5 (paired box 5)
- Pcdhgb2 (protocadherin gamma subfamily B, 2)
- Pcsk9 (proprotein convertase subtilisin/kexin type 9)
- Plekhh1 (pleckstrin homology, MyTH4 and FERM domain containing H1)
- Pzp2 (PZP alpha-2-macroglobulin like 2)
- Rabgap1 (RAB GTPase activating protein 1)
- Rxfp2 (relaxin/insulin-like family peptide receptor 2)
- Sgip1 (SH3-domain GRB2-like (endophilin) interacting protein 1)
- Slc40a1 (solute carrier family 40 (iron-regulated transporter), member 1)
- Slc6a15 (solute carrier family 6 (neurotransmitter transporter), member 15)
- Vgll4 (vestigial like family member 4)
- Vps13c (vacuolar protein sorting 13C)
- Zc3h12a (zinc finger CCCH type containing 12A)

Set: Increased Circulating Lipase Level MP:0011886
